GO term: response to food
Species: Caenorhabditis elegans
Database: Gene Ontology annotations
Description: Any process that results in a change in state or activity of a cell or an organism (in terms of movement, secretion, enzyme production, gene expression, etc.) as a result of a food stimulus; food is anything which, when taken into the body, serves to nourish or build up the tissues or to supply body heat.
Identifier: GO:0032094
Parent terms: is a response to nutrient levels; is a response to chemical
Aspect: biological process
Evidence codes: IDA direct assay; IGI genetic interaction; IMP mutant phenotype

Genes annotated directly (13):
- cat-2 (Biopterin-dependent aromatic amino acid hydroxylase family profile domain-containing protein;Tyrosine 3-monooxygenase): involved in, IMP PMID:10896158; IMP PMID:15378064
- hlh-4 (Helix-loop-helix protein 4): involved in, IMP (occurs in ADL) PMID:27487365
- hlh-3 (Helix-loop-helix protein 3): involved in, IMP (occurs in ADL) PMID:27487365
- mxl-3 (Protein mxl-3): involved in, IMP (occurs in intestine) PMID:27487365
- tmem-135 (Transmembrane protein 135 homolog): acts upstream of or within, IDA PMID:21151927
- dgk-1 (Diacylglycerol kinase): involved in, IMP PMID:15378064
- hlh-2 (Helix-loop-helix protein hlh-2): involved in, IMP (occurs in ADL) PMID:27487365
- dop-3 (Dopamine receptor 3): involved in, IGI with dop-1 PMID:15378064; IMP PMID:15378064
- dop-2 (Dopamine receptor 2): involved in, IMP PMID:19609300
- eat-16 (RGS domain-containing protein;Regulator of G-protein signaling 7): involved in, IMP PMID:15378064
- dop-1 (Dopamine receptor 1): involved in, IGI with dop-3 PMID:15378064
- gpb-2 (Guanine nucleotide-binding protein subunit beta-2): involved in, IMP PMID:15378064
- goa-1 (Guanine nucleotide-binding protein G(o) subunit alpha): involved in, IMP PMID:15378064
